ZNF136 (Homo sapiens): relations recorded in curated interaction databases

ZNF136 interacts with ANKS3 (BioGRID) [PMID 33961781]; APEX1 (BioGRID) [PMID 34079125]; CBX3 (BioGRID) [PMID 34079125]; CCNDBP1 (IntAct/BioGRID) [PMID 21516116, 25416956, 31515488]; CEP70 (IntAct/BioGRID) [PMID 19060904, 25416956]; CIT (BioGRID) [PMID 31586073]; CLK2 (IntAct/BioGRID) [PMID 32296183]; COIL (BioGRID) [PMID 34079125]; CUL3 (BioGRID) [PMID 35563538]; DHX32 (BioGRID) [PMID 33961781]; EFEMP1 (IntAct/BioGRID) [PMID 28514442, 33961781]; FBLN5 (BioGRID) [PMID 33961781]; H3-3A (BioGRID) [PMID 36089195]; H3-3B (BioGRID) [PMID 36089195]; H3C1 (BioGRID) [PMID 36089195]; H3C10 (BioGRID) [PMID 36089195]; H3C11 (BioGRID) [PMID 36089195]; H3C12 (BioGRID) [PMID 36089195]; H3C2 (BioGRID) [PMID 36089195]; H3C3 (BioGRID) [PMID 36089195]; H3C4 (BioGRID) [PMID 36089195]; H3C6 (BioGRID) [PMID 36089195]; H3C7 (BioGRID) [PMID 36089195]; H3C8 (BioGRID) [PMID 36089195]; HERC1 (BioGRID) [PMID 33961781].
ZNF136 interacts with IPO11 (BioGRID) [PMID 29395067]; KRTAP10-3 (BioGRID) [PMID 25416956]; LTBP2 (BioGRID) [PMID 33961781]; MAX (BIND) [PMID 12808131]; MDFI (IntAct/BioGRID/HPRD) [PMID 16189514, 19060904, 21516116, 25416956, 32296183]; MTUS2 (IntAct/BioGRID) [PMID 21516116, 25416956, 31515488, 32296183]; MYC (BIND) [PMID 12808131]; NELL2 (IntAct/BioGRID) [PMID 28514442]; NOTCH2 (BioGRID) [PMID 33961781]; PARP1 (BioGRID) [PMID 34079125]; PNMA2 (BioGRID) [PMID 33961781]; PPP2R2B (BioGRID) [PMID 19156129]; RPL31 (BioGRID) [PMID 34079125]; S100B (BioGRID) [PMID 33961781]; SHCBP1 (BioGRID) [PMID 33961781]; SLC2A9 (BioGRID) [PMID 33961781]; SMARCAD1 (BioGRID) [PMID 33961781]; STAT4 (BioGRID) [PMID 33961781]; STX1A (IntAct/BioGRID) [PMID 32296183]; TAF1 (BIND) [PMID 12808131]; TRIM28 (BioGRID) [PMID 33961781]; ZMYM2 (BioGRID) [PMID 32891193]; ZNF330 (BioGRID) [PMID 34079125].